Transcription factor: KLF11 (KLF transcription factor 11)
Species: Homo sapiens
Database: ChEA3 tissue library, endocrine glands
Content: genes co-expressed with the factor in samples of this tissue

Co-expressed genes (300):
MSL2, ZXDA, CCNL1, LRRC70, CABLES1, ZXDB, C14orf132, PPTC7, ZBTB44, FRAT1, NXPH3, FEM1B, ACOX1, EPHB4, PPP1R16B, GOLPH3, C19orf48P, NOP56, AC009065.1, RBMX, DCHS1, MAP2K4, SOS2, ZNF142, XXBAC-B562F10.12,
SUCLG2P2, FHIP2A, RP11-231C18.3, MDFIC, HECA, EIF4G2, ATXN1L, RABGGTB, SHOC2, LRP5, UPRT, ZCCHC14, NEK7, KLF13, CCDC190, DDX39B, TAF1D, RPL23A, NCKAP1, SETD1B, TCAF1P1, PABPC1P1, CTC-559E9.6, BLTP3A, CLECL1,
MEIS3P1, DND1, CTDSP2, IL1R1, EIF4A2, FZD4, ARHGAP21, LMTK2, AC060834.2, SIAE, ARL2-SNX15, SERINC1, ADCY3, NFIL3, ADCY9, HOXD9, RP11-701H24.9, RP11-119F19.4, MAGEE2, RP11-320L11.2, RP11-65B7.2, PDXK, RPL21, RAP2A, TMEM248,
RPL13, RP11-47G11.2, ZBTB41, PIGHP1, PI4KA, RXRA, PNRC1, LLNLF-173C4.1, TSSK3, DUSP15, IQSEC1, RP11-411G7.2, EXOC8, ZNF730, KLHL20, RP11-568G11.4, CAMSAP2, RP1-315G1.1, SYNJ1, TNPO2, MEF2D, MEMO1P1, CTD-2561J22.3, GS1-165B14.2, RP11-349G13.1,
DKC1, H4C2, NOP58, REPIN1, USP12, TRIM53AP, LHFPL7, CTD-2381F24.1, FBXL3, ACSL1, GNL3, RP11-259G18.2, RPL34P21, ZBTB21, TMC5, TXNDC16, RP11-934B9.3, TBC1D16, HCFC2, ZSCAN5C, ANKS1A, ZNF75A, GATA2, UBE2H, ILRUN,
FDPSP2, EXOC5P1, DDX10P2, ACVR1B, SYNE3, UBAP2, LARP1B, TIMP4, DBX1, DPRXP5, TBC1D3P4, RP11-227D13.2, SCT, PTP4A2P2, RP11-700P18.2, RTP3, BCL2L2, SLC71A2, ABHD13, ZNF469, PDE2A, TCHH, BCL2L13, CEP72, THAP12P7,
STK24, PPM1A, SCAND3, SLK, FAM120A2P, ANKRD61, TRO, MAN1A1, NACC2, CSKMT, PHF5AP1, PSEN1, DLG5, GNA13, TMEM107, MAOB, CLUH, CHIC1, KLRC4, CH17-125A10.1, PALM2AKAP2, NEURL1B, MEF2A, OSBP, MFHAS1,
KCNG3, RP11-529F4.1, TMEM167B, RP11-212P7.1, FOXJ2, MED13L, DDX20, TBX1, EGLN1, ARHGAP35, RANBP3L, RP11-956A19.1, PKD1L1, PCGF5, GDI2P2, NPEPPS, ZER1, AGAP1, ZCCHC2, SMG6, MFAP3, CHST4, RPL17, KRT8P39, CCAR1,
SLC38A6, SNHG32, ESYT2, CPT1A, AC005822.1, PIK3CA, ABCB11, SFMBT2, ADIPOR2, HMGB3P9, ZFP3, CNR1, CDC42BPB, GIMAP6, ALG3P1, H4C1, PDGFRL, RPL4, PPP4R3B, RRAGD, RNF148, JAM3, MANEA, PRPH2, PIM3,
CTC1, CCNYL1, MS4A4A, GLRB, FBXO3, TYW1, RANBP1, SNX18, CRTC3, SIK2, AC006026.1, KCTD8, TMEM121, AUH, RAB5CP1, ABHD17B, SH3D19, ZNF638, AGFG1, PUM2, VWA8, SETD7, TSSK4, DNAJB12, NUDT4,
TM2D1, IP6K1, HES7, PAFAH1B1, SGPP1, SERPIND1, RAD51L3-RFFL, PEX7, CCDC6, PHKA1, RP11-155G14.5, RPS10P3, ATP11C, PRDX3P4, KIF26A, LEMD3, TRAPPC10, ZNRF2, TOR1B, AC069368.3, JADE3, RAPGEF1, SLC25A25, MTMR3, ZNF680,
C1orf21, STK35, ARHGAP32, TAF5, OXSR1, ACE2, RP4-669L17.8, LAMA2, DIP2C, RP11-709A23.2, PANK2, ADCY1, ZNF184, AC005943.2, ZNF398, PANK3, PIK3IP1, PCNX1, AFTPH, SLC41A2, STK16, AP1G1, RP1-203P18.1, NSFP1, SEL1L
